regulation of defense response to bacterium (GO:1900424)
Caenorhabditis elegans, WormEnrichr library GO Biological Process GeneRIF Predicted zscore

Set type: genes predicted for the term from their co-expression with genes already linked to it

Genes (200):
sipa-1, F26F12.3, phkb-1, ncx-2, pde-3, hif-1, dkf-2, F21D12.3, aakg-1, ida-1, Y43F8C.3, ilcr-1, klp-4, mpz-1, gem-1, nrx-1, zig-11, dop-2, jph-1, saeg-1, fnip-2, pdfr-1, egl-2, fbxl-1, pad-1,
pitp-1, zfp-1, lin-41, akap-1, aex-3, ampd-1, mca-3, catp-7, DH11.5, tax-6, egl-44, gfrl-1, cest-26, daf-5, unc-2, mef-2, Y50D7A.8, sem-4, nhr-3, dmsr-1, ncs-2, mgl-2, T13H5.1, clip-1, F32B5.7,
olrn-1, scpl-1, gon-2, cdap-2, frm-7, hlh-11, nhr-1, nlp-14, plx-1, plc-1, gpcp-1, unc-16, tat-2, kin-2, unk-1, jip-1, lin-14, C34F6.10, cyld-1, let-756, F59E12.6, hda-4, unc-103, lec-3, Y17G7B.21,
npr-28, xbx-5, F46G10.2, nep-26, unc-9, mnk-1, unc-1, kcc-2, ZK470.2, Y54G2A.26, nlp-8, lev-10, unc-11, pde-4, tpa-1, hpo-11, unc-79, tbc-17, par-1, pde-2, B0546.3, ckr-2, tbc-14, ubc-8, nhr-88,
pitr-1, gar-1, rskn-2, unc-53, rbf-1, trk-1, zfh-2, nfki-1, Y55B1AR.2, clp-4, unc-13, Y71G10AR.4, klu-1, cebp-1, T01E8.1, egl-10, tub-2, sma-9, trp-2, F07C6.4, H10E21.5, tom-1, ncr-1, tsg-101, gcy-28,
unc-73, camt-1, F59E12.16, F28C1.3, dgk-5, R02F2.1, bam-2, acy-4, W06H8.6, nep-11, dlk-1, fmil-1, egl-8, ptl-1, let-23, kin-29, lpin-1, rle-1, dyn-1, F32B5.6, egl-19, azin-1, nrsn-1, ZC581.9, gbb-1,
nhl-2, pde-1, ccch-1, T04C9.1, bar-1, bris-1, K05F1.6, unc-43, W09D10.4, eat-6, nxf-1, kin-1, nkb-1, nhx-4, mig-39, dop-5, tps-1, C44H9.5, hipr-1, kcnl-1, pkc-1, rpl-4, unc-49, rbc-1, pcf-11,
ist-1, lin-59, klf-1, unc-10, egl-4, pde-6, abts-3, ptp-3, mdt-15, hlh-30, vhp-1, lim-9, max-2, T12A7.2, C26D10.6, rgs-6, aat-5, T28B11.1, ceh-18, marc-5, unc-116, qui-1, cdka-1, pod-2, rabx-5
